# trka

Organism: Homo sapiens
Source: Harmonizome dataset GeneRIF Biological Term Annotations
Set type: biological term
Association: gene-biological term associations from literature-supported statements describing functions of genes
Measurement: association by literature curation

Genes (43):
A2M ADRA2A APOBEC3G APP CALR CAV1 CCM2 CCN2 CDKN1A CREBZF FYN GAP43 GZMB H2AX HDAC1 HSP90AA1 IGF1R INSR JUN L1CAM LGALS1 MAPK1 MAPK3 MAPK8 MIR92A1
MYCN NDN NGF NGFR NTF3 NTF4 NTRK1 NTRK2 NTRK3 PKLR RUSC1 SNAI1 SORT1 SRC STK25 TNFRSF1B TP53 XRCC6
